Gene set: ganglioneuroblastoma
Species: Homo sapiens
Database: Harmonizome dataset GeneRIF Biological Term Annotations
Description: A moderately malignant neoplasm composed of primitive neuroectodermal cells dispersed in myxomatous or fibrous stroma intermixed with mature ganglion cells. It may undergo transformation into a neuroblastoma. It arises from the sympathetic trunk or less frequently from the adrenal medulla, cerebral cortex, and other locations. Cervical ganglioneuroblastomas may be associated with HORNER SYNDROME and the tumor may occasionally secrete vasoactive intestinal peptide, resulting in chronic diarrhea.. A neuroblastic tumor characterized by the presence of neuroblastic cells, ganglion cells, and a stroma with Schwannian differentiation constituting more than fifty-percent of the tumor volume. There are two histologic subtypes identified: ganglioneuroblastoma, intermixed and ganglioneuroblastoma, and nodular.|A moderately malignant neoplasm composed of primitive neuroectodermal cells dispersed in myxomatous or fibrous stroma intermixed with mature ganglion cells. It may undergo transformation into a neuroblastoma. It arises from the sympathetic trunk or less frequently from the adrenal medulla, cerebral cortex, and other locations. Cervical ganglioneuroblastomas may be associated with HORNER SYNDROME and the tumor may occasionally secrete vasoactive intestinal peptide, resulting in chronic diarrhea (MeSH).|A neuroblastic tumor characterized by the presence of neuroblastic cells, ganglion cells, and a stroma with Schwannian differentiation constituting more than fifty-percent of the tumor volume. There are two histologic subtypes identified: ganglioneuroblastoma, intermixed and ganglioneuroblastoma, nodular. (Experimental Factor Ontology, EFO_0000502)
Set type: biological term
Association: gene-biological term associations from literature-supported statements describing functions of genes
Measurement: association by literature curation

Genes (4):
WASF3, GLI1, PTCH1, SHH
